Transcription factor: RXRB (retinoid X receptor beta)
Species: Homo sapiens
Database: ChEA3 tissue library, colon
Content: genes co-expressed with the factor in samples of this tissue

Co-expressed genes (300):
SLC25A28, TAFAZZIN, FAM193B, PRR14, TMEM259, PHF1, VAMP2, ARFGAP2, RHOT2, SNRNP70, MXD4, FBRS, VPS28, HEXD, UBXN6, USF2, CLK2, TYK2, AKAP17A, RGL2, RNF31, MBD6, WASH2P, FLOT1, ZNF862,
WASH6P, EML3, ULK1, PPP6R2, RNPEPL1, MAP3K11, FASTK, IRF3, HPS1, CRTC2, RING1, MAN2C1, ZFTRAF1, SELENOO, TNK2, RNF10, CIRBP, OTUD5, MAU2, LZTR1, HDAC10, FAM229A, PCED1A, CHKB-CPT1B, BTBD2,
PBX2, NADK, MICAL1, ZMIZ2, INPPL1, ATG4B, RUSF1, CRTC1, USP21, TUBGCP6, ENGASE, NSUN5P2, MIB2, ZNF276, VPS26B, RASSF1, TTC31, CPT1B, USP20, RP11-2C24.9, DENND4B, RP4-583P15.15, CLASRP, GABBR1, UCKL1,
REXO1, RP11-231C14.4, YJU2B, STK11, CDIPT, MLLT6, TLE5, PRKCD, EGLN2, METTL25B, FBXW4, GIGYF1, NAXD, PTOV1, NOP53, MOB2, CTBP1, ARRDC2, TAF1C, SLC44A2, CTDSP1, CSK, NISCH, SLC38A10, ATF6B,
KMT2B, ZNF513, PLA2G4B, ARHGEF2, GSDMD, ZNF76, ARRDC1, RAB4B, GTPBP6, LENG8, APBB3, TBC1D3L, PILRB, TAF10, STX10, POFUT2, SGSM2, CSAD, VPS39, ABHD17A, ARHGEF1, TTLL3, AGER, SKIC2, ZNF592,
ACAP3, INO80E, CCNL2, CLCN7, PFDN5, CDK5RAP3, SH3BP5L, MSL1, RNF44, MADD, SHFL, SUN2, CCDC88B, EHBP1L1, ARHGAP4, PYGO2, FLOT2, AP1G2, PNPLA2, MYO9B, MAN2A2, LRCH4, FO538757.1, CAMTA2, FBRSL1,
CRIPAK, D2HGDH, ARPC4, ANAPC2, PRKD2, RNF220, SIN3B, DGKQ, VPS16, NXF1, SEC31B, AHSA2P, RP11-274B21.3, ARF5, PNKP, DMAP1, SSBP4, ARFGAP1, TMC6, UPK3BL1, TESK1, DBNL, ULK3, BICRA, ZNF524,
SLC9A8, RFX1, CXXC1, GSTK1, SLC66A2, PARP10, GGA1, RAB24, ATP13A1, HLA-A, CDK11B, LFNG, MTCH1, UBXN1, DCAF8, MBOAT7, ALDH16A1, POLG, RETREG2, LDLRAP1, RFNG, CSNK1D, VPS51, ATXN7L3, AC138969.4,
INTS11, CD2BP2, RARA, RASAL3, FBH1, FAM89B, DGKZ, PFKL, TLE2, RBM10, RXRA, TBC1D17, ZDHHC7, PIP4P1, HDAC7, EDF1, MOGS, PRKACA, TINF2, FAM156B, MAP2K2, PNPLA6, FZR1, FLYWCH1, CSNK1G2,
WDR6, MARCHF9, NSUN5P1, MZF1, BAG6, GNB2, SLC35E2B, GGT7, TBC1D10B, FAAP100, WASHC1, CHKB, VSIR, FITM1, PAN2, ARHGAP27, PLEKHM2, ATP2A3, BTG1, ZBTB22, FHIP2B, TMEM94, LMBR1L, EEIG1, PIGQ,
TMEM86B, INO80B-WBP1, MIGA2, SIDT2, WDTC1, SAP25, HIGD2A, EZH1, ANKRD13D, UNC93B1, RP11-1212A22.4, KAT2A, PLA2G6, NPIPB3, IL4R, MAP2K7, ATG16L2, OGFR, CH507-9B2.9, ARHGAP45, TSC2, PPP1R12C, MCRS1, KLF2, AC104534.3,
ALKBH7, GRK2, BIN1, PIK3IP1, PGAP6, VPS9D1, YPEL3, NPEPL1, CDK11A, IL11RA, AL513523.1, AL513523.2, OXER1, TPCN1, DEF6, EDC4, NPIPA1, PTK2B, DCST2, PBXIP1, WBP2, HSH2D, WASH7P, USP19, CORO7
